Organism: Homo sapiens
Source: KEA3, BioGRID 2021 library
Content: binding partners from BioGRID

Interacting proteins (159):
ABI3, ACSL5, AIFM1, AKAP12, AKT1, APP, ARHGDIA, ARHGEF2, ARHGEF6, ARHGEF7, ARL1, ARPC1B, ARPC5L, ASPH, BAD, BAIAP2, BMX, BRSK1, CAD, CDC42, CDK11A, CDK5, CHORDC1, CPLANE1, CPT1A,
CRIPAK, CSK, CYC1, DBN1, DDB1, DNAJA1, DNAJA2, DPM1, DYNLL1, DYNLL2, DYRK1B, EGFR, ELF3, ERBB2, ESR1, FANCD2, FBXO28, FGB, FSD1, GCN1, GIT1, GIT2, GNB1, GRB2, GSN,
H2AX, H3C1, H4C1, HACE1, HDAC4, HGS, HIGD1A, HIGD1C, HLA-A, HLA-B, HLA-C, HSD17B12, HSP90AA1, HSPA1A, HSPA6, HSPA7, HSPA8, HSPB1, ICAM1, ILKAP, IVNS1ABP, LIMA1, LIMK1, LPXN, LYN,
MAP3K1, MAPK14, MGST1, MMS19, MYLK, MYNN, MYO6, NCK1, NCK2, OR2K2, PAK1, PAK1IP1, PAK2, PDP1, PGAM5, PKLR, PLCG1, PLEKHA4, POLR2B, PPAT, PPM1A, PPP1CA, PPP2CA, PRPS1, PRPS2,
PRPSAP1, PRPSAP2, PSAP, PXN, PYCARD, RAC1, RAF1, RCN2, RELA, RHOJ, RHOU, RIOK1, RUVBL1, RUVBL2, SCRIB, SETX, SH3KBP1, SLC16A3, SLC25A1, SLC25A11, SLC25A22, SLC25A3, SLC25A4, SLC25A41, SLC25A5,
SLC25A6, SLC39A7, SLC3A2, SLC7A5, SNW1, SOX2, TAS2R41, TECR, TGFBR1, TGFBR2, TGM2, TMEM161A, TMEM33, TUBA1A, TUBA1B, TUBA1C, TUBA3C, TUBA3E, TUBB, TUBB2B, TUBB4B, TUBB6, TUBB8, UBR5, VAT1,
WDR26, XPO1, YWHAG, YWHAZ, ZBTB18, ZC3H7A, ZNF418, ZNF823, ZNF83

Kinase: PAK1 (p21 (RAC1) activated kinase 1)
